# cohesin loader activity

Organism: Macaca mulatta
Source: Gene Ontology annotations
Aspect: molecular function
Evidence codes: IBA biological aspect of ancestor; IEA electronic annotation

Facilitating a conformational change to load a cohesin complex around sister chromatids.

Genes annotated directly (2):
- MAU2 (MAU2 sister chromatid cohesion factor): enables, IBA; IEA
- NIPBL (NIPBL cohesin loading factor): enables, IEA

Identifier: GO:0061775
Synonyms: cohesin loading activity
Parent terms: is a catalytic activity, acting on DNA
